regulation of proteolysis
Homo sapiens, Harmonizome dataset GO Biological Process Annotations 2023

Any process that modulates the frequency, rate or extent of the hydrolysis of a peptide bond or bonds within a protein. (Gene Ontology, GO_0030162)

Link: http://amigo.geneontology.org/amigo/term/GO_0030162
Set type: biological process
Association: gene-biological process associations from curated gene annotations
Measurement: association by literature curation

Genes (53):
INS FBXW11 PLAUR SPOPL TRAF3 BAK1 GSAP AKT1 DNAJC1 CLN3 SERPINB4 CST3 SHH CSTB CAV1 NEDD8 SERPINB3 RNF139 KNG1 SERPINB13 CYFIP2 F2 HDAC2 SPOP ASPH
FGFR4 HDAC6 RHOBTB3 CDK5 PLK1 FADD CSTA PERP TBC1D10A PRSS37 SERPINE2 IST1 OGT TRIM32 CLN8 CLN6 CST4 BTRC PARL BAD CASP8 BAG6 STUB1 AURKAIP1 TM4SF20
CAPN3 ITCH PLAT
